GO term: collagen type XVI trimer
Species: Mus musculus
Database: Gene Ontology annotations
Description: A collagen trimer containing alpha(XVI) chains; type XVI trimers can associate with microfibrils.
Identifier: GO:0005597
Parent terms: is a FACIT collagen trimer
Aspect: cellular component
Evidence codes: IEA electronic annotation; TAS traceable author statement

Genes annotated directly (1):
- Col16a1 (collagen, type XVI, alpha 1): part of, TAS PMID:21421911; IEA
